Positive Regulation of Pattern Recognition Receptor Signaling Pathway (GO:0062208)
Homo sapiens, Enrichr library GO Biological Process 2026

Set type: genes annotated to a Gene Ontology biological process
Resource: http://www.geneontology.org/

Genes (55):
ADCY7 ANKRD17 BTK CD14 CD36 CYBA DDX3X DDX60 DHX35 DHX58 EGFR F2RL1 GDI1 HMGB1 HSP90B1 IFI35 LBP LRCH4 LTF LYN MAP3K7 MARCHF5 MFHAS1 MSR1 NINJ1
NR1H3 OASL PIKFYVE PJA2 PTPN22 PUM1 PUM2 RNF39 RSAD2 RTN4 SLC15A4 SLC19A1 SYK TAB1 TASL TICAM2 TIRAP TLR1 TREML4 TRIM15 TRIM3 USP15 USP17L2 WDFY1 ZC3HAV1
ZCCHC3 ZDHHC3 ZDHHC5 ZDHHC9 ZNRF1
